Organism: Caenorhabditis elegans
Source: Alliance of Genome Resources disease annotations
Evidence codes: IEA electronic annotation

Associated genes (1):
- cwn-1 (Protein Wnt-1): implicated via orthology, IEA based on WNT7A (Hsa)

Disease: Schinzel type phocomelia
A syndrome characterized by severe malformations of upper and lower limbs, severely hypoplastic pelvis, and abnormal genitalia that has material basis in homozygous or compound heterozygous mutation in the WNT7A gene on chromosome 3p25.1.
Identifier: DOID:0112181
Synonyms: AARRS; Al-Awadi/Raas-Rothschild/Schinzel phocomelia syndrome; Al-Awadi/Raas-Rothschild syndrome; Al Awadi Syndrome; Al Awadi Teebi Farag syndrome; aplasia/hypoplasia of limbs and pelvis
Parent terms: is a autosomal recessive disease; is a amenorrhea; is a syndrome; is a osteochondrodysplasia; is a Ectromelia
